Organism: Homo sapiens
Source: Gene Ontology annotations
Aspect: biological process
Evidence codes: IMP mutant phenotype

Genes annotated directly (1):
- AK4 (adenylate kinase 4): involved in, IMP PMID:24767988

Further genes annotated to more specific terms (11):
AK1, AK2, AK3, AK4P3, AK5, AK9, CAD, CMPK1, DHODH, GUK1, UMPS

GO term: ribonucleoside diphosphate biosynthetic process
The chemical reactions and pathways resulting in the formation of a ribonucleoside diphosphate, a compound consisting of a nucleobase linked to a ribose sugar esterified with diphosphate on the sugar.
Identifier: GO:0009188
Synonyms: ribonucleoside diphosphate anabolism; ribonucleoside diphosphate biosynthesis; ribonucleoside diphosphate formation; ribonucleoside diphosphate synthesis
Parent terms: is a nucleoside diphosphate biosynthetic process; is a ribonucleoside diphosphate metabolic process
Child terms with annotated genes: purine ribonucleoside diphosphate biosynthetic process (7); pyrimidine ribonucleoside diphosphate biosynthetic process (5)
